Organism: Mus musculus
Source: Enrichr library MGI Mammalian Phenotype 2017
Set type: genes associated with a phenotype

Genes (11):
- Commd1 (COMM domain containing 1)
- Elf5 (E74-like factor 5)
- Trp53 (transformation related protein 53)
- Hectd1 (HECT domain E3 ubiquitin protein ligase 1)
- Wt1 (WT1 transcription factor)
- Slc31a1 (solute carrier family 31, member 1)
- Rev3l (REV3 like, DNA directed polymerase zeta catalytic subunit)
- Smad1 (SMAD family member 1)
- Pdgfra (platelet derived growth factor receptor, alpha polypeptide)
- Lemd2 (LEM domain containing 2)
- Gjb2 (gap junction protein, beta 2)

Set: MP:0006301 abnormal mesenchyme morphology
